# GOBP_NEGATIVE_REGULATION_OF_NON_CANONICAL_NF_KAPPAB_SIGNAL_TRANSDUCTION

Organism: Homo sapiens
Source: MSigDB 2026.2.Hs, GO biological process

negative regulation of non-canonical NF-kappaB signal transduction

Members (43):
UACA, MIR21, NLRP12, TRIM15, BCL3, MIR766, NFKBIA, NDUFC2, CYLD, MIR15B, PYDC2, MIR508, NMI, NLRP3, BMP7, CPNE1, TRIM40, MIR27B, MIR132, FOXJ1, C1QTNF3, IFI35, NLRC3, MKRN2, PPM1B,
DAB2IP, TRIM60, MIR204, CCN3, MIR29B1, DDX3X, ADGRG3, MIR223, TRAF1, HDAC7, NLRP2, PPM1A, MIR9-1, SPI1, RELA, MIR149, ZC3H12A, ADIPOR1

Exact source: GO:1901223
